riboflavin binding
Danio rerio, Gene Ontology annotations

Binding to riboflavin.

Identifier: GO:1902444
Parent terms: is a anion binding; is a heterocyclic compound binding
Aspect: molecular function
Evidence codes: IBA biological aspect of ancestor

Genes annotated directly (1):
- rtbdn (retbindin): enables, IBA
